Organism: Homo sapiens
Source: miEAA, miRPathDB GO Biological process mature

microRNAs (14):
- hsa-miR-124-3p
- hsa-miR-125a-5p
- hsa-miR-125b-5p
- hsa-miR-133a-5p
- hsa-miR-135a-5p
- hsa-miR-138-5p
- hsa-miR-144-3p
- hsa-miR-146a-5p
- hsa-miR-148a-3p
- hsa-miR-153-3p
- hsa-miR-183-5p
- hsa-miR-200b-3p
- hsa-miR-200c-3p
- hsa-miR-574-3p

microRNA set: cellular response to dexamethasone stimulus
